Organism: Homo sapiens
Source: Harmonizome dataset InterPro Predicted Protein Domain Annotations
Set type: protein domain
Association: protein-protein domain associations by sequence similarity to domain signatures
Measurement: association by computational motif search

Genes (9):
- IL1B (interleukin 1 beta)
- IL37 (interleukin 37)
- IL18 (interleukin 18)
- IL1RN (interleukin 1 receptor antagonist)
- IL36G (interleukin 36 gamma)
- IL38 (interleukin 38)
- IL36RN (interleukin 36 receptor antagonist)
- IL1A (interleukin 1 alpha)
- IL36A (interleukin 36 alpha)

Set: Interleukin-1 family
Link: https://www.ebi.ac.uk/interpro/entry/IPR000975
